# NCI-H2795

Organism: Homo sapiens
Source: Harmonizome dataset Sanger Dependency Map Cancer Cell Line Proteomics
Set type: cell line
Association: gene-cell line associations by differential expression of genes across cell lines
Measurement: protein expression by mass spectrometry

cell line derived from lung (Klijn et al., Nat. Biotechnol., 2015)

Higher abundance (99):
ADAM17, AFAP1, AHNAK2, ALDH3B1, ANTXR1, ANXA4, APP, ARL8A, ARL8B, ARRB1, ATP2C1, BAIAP2, C2CD2, CD55, CD81, CDC42EP4, CDH11, CLN5, CLTC, CNOT12, CNP, COBL, CPNE2, CROCC, CXADR,
CYBRD1, CYP24A1, EHD1, ERCC6, ERGIC1, FADS2, FAM120A, FRMD8, FTH1, FUT8, GNAI3, GNAS, GORASP2, GPC3, HSPA2, IQGAP2, ISOC2, ITM2B, KIT, LAMTOR1, LAMTOR2, LAMTOR3, LGALS3BP, LRP10, LRRC1,
MCRIP2, MMP15, MRC2, MSI2, MSLN, MYLK, MYO1C, MYO5A, NCK1, NCSTN, NHSL3, OAS3, OGDH, OR8B8, PALM, PDCL3, PDLIM5, PIR, PLCB3, PLCD3, PLIN2, PLSCR3, PTGIS, PTP4A2, PTPRA,
PTPRF, RAB27B, RAB31, RAB34, RDH10, RETSAT, RHOB, RMDN1, RNF149, RNH1, SLIT3, SLITRK4, STK11IP, STX4, STXBP3, TCIRG1, TFRC, TIMP1, TMEM192, TMEM59, TNXB, TRPM4, UPK3B, ZNF557

Lower abundance (97):
SFSWAP, HMGA2, TNFRSF6B, RPUSD3, SMARCC1, PAK1, SLK, KIFC1, TUT1, LYRM7, EML4, HOXC10, SNAPC4, ACAP2, GNAT2, MED29, ANO10, CEBPZOS, PDZD11, NDUFAF3, CBFA2T2, TRIM2, TNFRSF21, SLC27A1, MDC1,
LACTB2, TOMM6, MTMR12, SUPT4H1, PRIM2, PITHD1, BRD8, SPDL1, TPX2, ESRP1, CNN3, COMMD6, PRDX2, GNPNAT1, MRPS21, PPP6R3, NRM, NDUFAF4, HSP90AA4P, NAA25, NOMO1, UIMC1, CAMSAP3, TMEM126B, TMEM123,
ZNF384, PSME4, DOHH, CISD1, PLEKHF2, PREP, MGST2, ATAD3A, CDCA5, RAB24, MAD2L2, HAUS8, DNAJB6, NGLY1, C2CD2L, ESD, BOLA1, TRIM24, SSBP1, CDC34, CDCA7L, QTRT1, EI24, REPS1, ZC3HC1,
GLA, RELL1, CDK13, SNAP25, HELLS, NEFL, OSBPL8, FAHD2A, RBM28, ARID1A, SPINT1, LBR, TMUB1, CDC40, ATP13A3, GSK3A, TADA1, ATP6AP2, TRPS1, RWDD4, GNAO1, CLPP

Link: https://cellmodelpassports.sanger.ac.uk/passports/SIDM00154
